Dentin
Homo sapiens, Enrichr library Jensen TISSUES

Set type: genes or proteins expressed in a tissue or cell type
Resource: http://tissues.jensenlab.org/

Genes (72):
BGLAP NFIC RNF170 CSNK2B ALPL CTSK TNFSF11 PRDM10 PLK2 ACP5 SPRTN SPP1 BMP7 DSPP MMP9 SRGN ENAM AMBN AMELY HACD1 SOST BMP1 APEX1 ENPP1 BGN
AMTN BMP2 SPARC SP7 OMD ASB2 NES BMP4 TNFRSF11B CNOT8 FGF23 PHF20 NAT9 DNAJB11 FAM20C SACK1H MGP SMARCA4 IBSP DMP1 AMELX MMP2 PHEX DLX3 TGFB1
SMARCA2 CAVIN2 NHERF1 MEPE RUNX2 COL1A1 CPNE7 HEBP1 MCAM MEG8 FGF7 MMD MMP25 MMP3 MMP20 CEMP1 C1orf210 MGAM DCN SCARNA14 TBC1D19 FBLN7
